# negative regulation of miRNA-mediated gene silencing

Organism: Rattus norvegicus
Source: Gene Ontology annotations
Aspect: biological process
Evidence codes: IBA biological aspect of ancestor; IEA electronic annotation; ISO sequence orthology; ISS sequence or structural similarity

A process that decreases the rate, frequency, or extent of gene silencing by a microRNA (miRNA).

Genes annotated directly (3):
- Dnd1 (DND microRNA-mediated repression inhibitor 1): involved in, IBA; IEA; ISO
- Elavl1 (ELAV like RNA binding protein 1): involved in, ISS; IEA; ISO
- Fmr1 (fragile X messenger ribonucleoprotein 1): involved in, ISS; ISO

Further genes annotated to more specific terms (19):
- Zswim8 (zinc finger, SWIM-type containing 8)
- Hnf1a (HNF1 homeobox A)
- Stat3 (signal transducer and activator of transcription 3)
- Mecp2 (methyl CpG binding protein 2)
- Lin28b (lin-28 RNA binding posttranscriptional regulator B)
- Eloc (elongin C)
- Tent2 (terminal nucleotidyltransferase 2)
- Oip5-as1 (OIP5 antisense RNA 1)
- Mir361 (microRNA 361)
- Bcdin3d (BCDIN3 domain containing RNA methyltransferase)
- Elobl9 (elongin B like 9)
- Lin28a (lin-28 RNA binding posttranscriptional regulator A)
- Tp53 (tumor protein p53)
- Elob (elongin B)
- LOC134480734 (elongin-B-like)
- Zmpste24 (zinc metallopeptidase STE24)
- Zc3h10 (zinc finger CCCH type containing 10)
- Il6 (interleukin 6)
- ENSRNOG00000066836

Identifier: GO:0060965
Synonyms: negative regulation of gene silencing by microRNA; negative regulation of gene silencing by miRNA
Parent terms: is a regulation of miRNA-mediated gene silencing; is a negative regulation of post-transcriptional gene silencing by regulatory ncRNA
Regulates: negatively regulates miRNA-mediated post-transcriptional gene silencing
Child terms with annotated genes: target-directed miRNA degradation (8); negative regulation of miRNA processing (11)
